# G2/MI transition of meiotic cell cycle

Organism: Saccharomyces cerevisiae S288C
Source: Gene Ontology annotations
Aspect: biological process
Evidence codes: IMP mutant phenotype

The cell cycle process in which a cell progresses from meiotic G2 phase to M phase of meiosis I.

Genes annotated directly (1):
- CLB1 (B-type cyclin CLB1): involved in, IMP PMID:8455600

Identifier: GO:0008315
Synonyms: meiotic cell cycle G2/MI phase transition; meiotic G2/MI phase transition; meiotic G2/MI transition
Parent terms: is a meiotic cell cycle phase transition; is a cell cycle G2/M phase transition; is a meiosis I cell cycle process
